Organism: Homo sapiens
Source: miEAA, NPInter mature

microRNAs (52):
- hsa-miR-1-3p
- hsa-miR-1246
- hsa-miR-126-3p
- hsa-miR-1260a
- hsa-miR-1260b
- hsa-miR-1262
- hsa-miR-1290
- hsa-miR-1293
- hsa-miR-130a-3p
- hsa-miR-1322
- hsa-miR-148a-3p
- hsa-miR-148b-3p
- hsa-miR-151a-3p
- hsa-miR-182-3p
- hsa-miR-188-3p
- hsa-miR-199a-3p
- hsa-miR-199b-3p
- hsa-miR-206
- hsa-miR-2114-3p
- hsa-miR-3116
- hsa-miR-3151-5p
- hsa-miR-3164
- hsa-miR-3165
- hsa-miR-3167
- hsa-miR-3168
- hsa-miR-3169
- hsa-miR-338-3p
- hsa-miR-34c-3p
- hsa-miR-363-3p
- hsa-miR-4260
- hsa-miR-4272
- hsa-miR-4277
- hsa-miR-486-3p
- hsa-miR-488-3p
- hsa-miR-499a-3p
- hsa-miR-513c-5p
- hsa-miR-514b-3p
- hsa-miR-532-3p
- hsa-miR-541-3p
- hsa-miR-548u
- hsa-miR-556-3p
- hsa-miR-598-3p
- hsa-miR-608
- hsa-miR-613
- hsa-miR-624-3p
- hsa-miR-637
- hsa-miR-654-3p
- hsa-miR-661
- hsa-miR-7-2-3p
- hsa-miR-876-3p
- hsa-miR-9-3p
- hsa-miR-92a-2-5p

microRNA set: ZDHHC21
